Organism: Homo sapiens
Source: Enrichr
Each entry lists human proteins that interact, or are predicted to interact, with a virus or viral protein.

Human adenovirus 3+7 hexon (gene: L3): RB1, RBL1, RBL2, ROCK1, FGG
Human adenovirus 31 E1B 19K protein (gene: E1B): YWHAG, YWHAE, YWHAB, YWHAQ, SFN, YWHAZ, YWHAH
Human adenovirus 31 pV protein (gene: pV): YWHAG, YWHAE, YWHAB, YWHAQ, SFN, YWHAZ, YWHAH
Human adenovirus 31 DNA polymerase (gene: dna pol): RB1, NME7, UBC, SUMO2, NME8, CDK2, TP53
Human adenovirus 34 penton (gene: L2): YWHAG, YWHAE, YWHAB, YWHAQ, SFN, YWHAZ, YWHAH
Human adenovirus 34 protein V precursor (gene: L2): YWHAG, YWHAE, YWHAB, YWHAQ, SFN, YWHAZ, YWHAH
Human adenovirus 34 hexon protein (gene: L3): RB1, RBL1, RBL2, ROCK1, FGG
Human adenovirus 35 V: YWHAG, YWHAE, YWHAB, YWHAQ, SFN, YWHAZ, YWHAH
Human adenovirus 35 III: YWHAG, YWHAE, YWHAB, BAG3, YWHAQ, SFN, YWHAZ, YWHAH
Human adenovirus 36 pVII: YWHAG, YWHAE, YWHAB, YWHAQ, SFN, YWHAZ, YWHAH
Human adenovirus 36 V: YWHAG, YWHAE, YWHAB, YWHAQ, SFN, YWHAZ, YWHAH
Human adenovirus 36 pol protein (gene: pol): GNAT3, GNA12, GNAO1, GNAT1, GNAT2, GNAI2, GNAZ, GNAI3
Human adenovirus 36 E3B1-2 30.8k (CR1g): YWHAG, YWHAE, YWHAB, YWHAQ, SFN, YWHAZ, YWHAH
Human adenovirus 36 hexon: RB1, RBL1, RBL2, ROCK1, FGG
Human adenovirus 41 long fiber protein: CXADR, VTCN1, NECTIN1, HAPLN4, HAVCR2, VSIG8
Human adenovirus 41 hexon: RB1, RBL1, RBL2, ROCK1, FGG
Human adenovirus 41 V: YWHAG, YWHAE, YWHAB, YWHAQ, SFN, YWHAZ, YWHAH
Human adenovirus 41 100K: YWHAG, YWHAE, YWHAB, YWHAQ, SFN, YWHAZ, YWHAH
Human adenovirus 41 pVIII: YWHAG, YWHAE, YWHAB, YWHAQ, SFN, YWHAZ, YWHAH
Human adenovirus 43 IVa2-2 hypothetical protein (gene: IVa2-2): YWHAG, YWHAE, YWHAB, YWHAQ, SFN, YWHAZ, YWHAH
Human adenovirus 43 core protein pV (gene: L2): YWHAG, YWHAE, YWHAB, YWHAQ, SFN, YWHAZ, YWHAH
Human adenovirus 43 core protein precursor pVII (gene: L2): YWHAG, YWHAE, YWHAB, YWHAQ, SFN, YWHAZ, YWHAH
Human adenovirus 43 hypothetical protein (gene: L1): YWHAG, YWHAE, YWHAB, YWHAQ, SFN, YWHAZ, YWHAH
Human adenovirus 43 hexon assembly 100K protein (gene: L4): YWHAG, YWHAE, YWHAB, YWHAQ, SFN, YWHAZ, YWHAH
Human adenovirus 43 55K protein (gene: E1B): SRC, YWHAE, STAT1, STAT3, YWHAQ, SFN, GRB2, YWHAZ
Human adenovirus 46 281R: YWHAG, YWHAE, YWHAB, YWHAQ, SFN, YWHAZ, YWHAH
Human adenovirus 46 pV: YWHAG, YWHAE, YWHAB, YWHAQ, SFN, YWHAZ, YWHAH
Human adenovirus 46 hexon: RB1, RBL1, RBL2, ROCK1, FGG
Human adenovirus 46 pVII: YWHAG, YWHAE, YWHAB, YWHAQ, SFN, YWHAZ, YWHAH
Human adenovirus 46 100 kDa: YWHAG, YWHAE, YWHAB, YWHAQ, SFN, YWHAZ, YWHAH
Human adenovirus 49 100K: YWHAG, YWHAE, YWHAB, YWHAQ, SFN, YWHAZ, YWHAH
Human adenovirus 49 pVII: YWHAG, YWHAE, YWHAB, YWHAQ, SFN, YWHAZ, YWHAH
Human adenovirus 49 pV: YWHAG, YWHAE, YWHAB, YWHAQ, SFN, YWHAZ, YWHAH
Human adenovirus 5 V: YWHAG, YWHAE, YWHAB, YWHAQ, SFN, YWHAZ, YWHAH
Human adenovirus 5 pol: YWHAG, YWHAE, YWHAB, YWHAQ, SFN, YWHAZ, YWHAH
Human adenovirus 5 100K: YWHAG, YWHAE, YWHAB, YWHAQ, SFN, YWHAZ, YWHAH
Human adenovirus 50 100 kDa hexon-assembly associated protein (gene: L4): YWHAG, YWHAE, YWHAB, YWHAQ, SFN, YWHAZ, YWHAH
Human adenovirus 50 protein V precursor (gene: L2): YWHAG, YWHAE, YWHAB, YWHAQ, SFN, YWHAZ, YWHAH
Human adenovirus 50 protein VII (gene: L2): YWHAG, YWHAE, YWHAB, YWHAQ, SFN, YWHAZ, YWHAH
Human adenovirus 50 terminal protein precursor (gene: E2B): YWHAG, YWHAE, YWHAB, YWHAQ, SFN, YWHAZ, YWHAH

Collection: Virus-Host PPI P-HIPSTer 2020
